# nucleosome disassembly

Organism: Saccharomyces cerevisiae S288C
Source: Gene Ontology annotations
Aspect: biological process
Evidence codes: IBA biological aspect of ancestor; IDA direct assay; IEA electronic annotation; IMP mutant phenotype

The controlled breakdown of nucleosomes, the beadlike structural units of eukaryotic chromatin composed of histones and DNA.

Genes annotated directly (23):
- ARP7 (Arp7p): involved in, IDA PMID:16492771
- ARP9 (Arp9p): involved in, IDA PMID:16492771
- ASF1 (nucleosome assembly factor ASF1): involved in, IMP PMID:16678113; IEA
- EAF3 (Eaf3p): involved in, IMP PMID:24843044
- EAF5 (Eaf5p): involved in, IMP PMID:24843044
- EAF7 (Eaf7p): involved in, IMP PMID:24843044
- HTL1 (Htl1p): involved in, IDA PMID:16492771
- LDB7 (Ldb7p): involved in, IDA PMID:16492771
- NAP1 (histone chaperone NAP1): involved in, IDA PMID:16492771
- NPL6 (Npl6p): involved in, IDA PMID:16492771
- RSC1 (RSC subunit protein RSC1): involved in, IDA PMID:16492771; IEA
- RSC2 (Rsc2p): involved in, IDA PMID:16492771; IEA
- RSC3 (Rsc3p): involved in, IDA PMID:16492771
- RSC30 (Rsc30p): involved in, IDA PMID:16492771
- RSC4 (Rsc4p): involved in, IDA PMID:16492771
- RSC58 (Rsc58p): involved in, IDA PMID:16492771
- RSC6 (Rsc6p): involved in, IDA PMID:16492771
- RSC8 (Rsc8p): involved in, IDA PMID:16492771
- RSC9 (Rsc9p): involved in, IDA PMID:16492771
- RTT102 (Rtt102p): involved in, IDA PMID:16492771
- SFH1 (Sfh1p): involved in, IDA PMID:16492771
- STH1 (RSC chromatin remodeling complex ATPase subunit STH1): involved in, IDA PMID:16492771
- YTA7 (chromatin segregase YTA7): involved in, IDA (part of DNA-templated DNA replication) PMID:34471130; IMP (part of DNA-templated DNA replication) PMID:34471130; IBA

Complexes and other annotated entities (1):
- EAF5-7-3 nucleosome disassembly/reassembly complex: involved in, IMP PMID:24843044

Identifier: GO:0006337
Parent terms: is a protein-DNA complex disassembly; is a nucleosome organization
